GO term: ribosome biogenesis
Species: Saccharomyces cerevisiae S288C
Database: Gene Ontology annotations
Description: A cellular process that results in the biosynthesis of constituent macromolecules, assembly, and arrangement of constituent parts of ribosome subunits; includes transport to the sites of protein synthesis.
Identifier: GO:0042254
Synonyms: ribosome biogenesis and assembly
Parent terms: is a ribonucleoprotein complex biogenesis
Child terms with annotated genes: ribosomal subunit export from nucleus (67); rRNA processing (363); ribosome assembly (96); ribosomal large subunit biogenesis (138); ribosomal small subunit biogenesis (153)
Aspect: biological process
Further genes annotated only to more specific terms: 414
Evidence codes: IBA biological aspect of ancestor; IDA direct assay; IEA electronic annotation; IGI genetic interaction; IMP mutant phenotype; IPI physical interaction; TAS traceable author statement

Genes annotated directly (25):
- CGR1 (Cgr1p): involved in, IMP PMID:11116400
- STM1 (Stm1p): involved in, IMP PMID:40315826
- RPL34A (60S ribosomal protein eL34 RPL34A): involved in, IDA PMID:23874617
- RNP1 (Rnp1p): involved in, IMP PMID:8341595
- RPL40A (ubiquitin-60S ribosomal protein eL40 RPL40A fusion protein): involved in, IDA PMID:2538753
- TOR2 (phosphatidylinositol kinase-related protein kinase TOR2): involved in, IMP PMID:10198052; IEA
- DHR2 (RNA helicase): involved in, IDA PMID:10982841
- RRB1 (ribosome biosynthesis protein RRB1): involved in, IMP PMID:11728313; IBA
- RTC6 (mitochondrial 54S ribosomal protein bL36m RTC6): involved in, IGI with RPS22A PMID:20691087; IGI with RPS1A PMID:20691087; IMP PMID:20691087
- DBP7 (putative ATP-dependent RNA helicase): involved in, IBA; IEA
- TMA20 (translation machinery-associated protein 20): involved in, IMP PMID:16702403
- ECM16 (ATP-dependent RNA helicase ECM16): involved in, IDA PMID:10982841
- RPL40B (ubiquitin-60S ribosomal protein eL40 RPL40B fusion protein): involved in, IDA PMID:2538753
- NAF1 (RNA-binding snoRNP assembly protein): involved in, IEA; IBA
- URB2 (ribosome biogenesis protein URB2): involved in, IPI with URB1 PMID:15226434; IBA
- RPS7B (40S ribosomal protein eS7 RPS7B): involved in, IGI with RPS7A PMID:16246728
- RPS31 (ubiquitin-40S ribosomal protein eS31 RPS31 fusion protein): involved in, IMP PMID:16246728
- RPS7A (40S ribosomal protein eS7 RPS7A): involved in, IGI with RPS7B PMID:16246728
- TOR1 (phosphatidylinositol kinase-related protein kinase TOR1): involved in, IMP PMID:10198052; IEA
- RIX7 (putative AAA family ATPase RIX7): involved in, IBA
- SNR37 (ncRNA): involved in, IMP PMID:35385737
- TMA108 (Tma108p): involved in, IGI with REX3 PMID:20691087; IGI with MRPL50 PMID:20691087; IMP PMID:20691087
- BCD1 (Bcd1p): involved in, IDA PMID:31537647
- RRP12 (mRNA-binding protein RRP12): involved in, TAS PMID:12067653
- ARB1 (ATP-binding cassette family ATPase ARB1): involved in, IMP PMID:16260602

Genes annotated directly: involved in, IEA (32):
- HCA4 (RNA-dependent ATPase HCA4)
- RRS1 (ribosome biogenesis protein RRS1)
- MTG1 (putative GTPase MTG1)
- NAN1 (Nan1p)
- LSG1 (ribosome biogenesis GTPase LSG1)
- BRX1 (ribosome biogenesis protein BRX1)
- NOP10 (snoRNP complex protein NOP10)
- RPL8B (60S ribosomal protein eL8 RPL8B)
- NOC4 (ribosome biosynthesis protein NOC4)
- NHP2 (snoRNA-binding protein NHP2)
- RPF2 (rRNA-binding ribosome biosynthesis protein RPF2)
- RCL1 (rRNA-processing endoribonuclease)
- BMS1 (GTPase BMS1)
- TSR1 (small subunit rRNA maturation protein TSR1)
- UTP30 (Utp30p)
- IMP3 (snoRNA-binding rRNA-processing protein IMP3)
- SPB4 (ATP-dependent RNA helicase SPB4)
- SSF1 (rRNA-binding ribosome biosynthesis protein)
- ERB1 (ribosome biogenesis protein ERB1)
- RPP0 (60S ribosomal protein uL10 RPP0)
- SSF2 (rRNA-binding ribosome biosynthesis protein)
- RPL8A (60S ribosomal protein eL8 RPL8A)
- SNU13 (RNA binding protein SNU13)
- NOP7 (mRNA-binding ribosome synthesis protein NOP7)
- HAS1 (ATP-dependent RNA helicase HAS1)
- YTM1 (Ytm1p)
- GEP3 (Gep3p)
- NOG2 (putative GTPase NOG2)
- RPF1 (rRNA-binding ribosome biosynthesis protein RPF1)
- PNO1 (Pno1p)
- SDO1 (guanine nucleotide exchange factor SDO1)
- GAR1 (H/ACA snoRNP pseudouridylase subunit GAR1)
